Organism: Homo sapiens
Source: TargetScanHuman 8.0
Method: default predictions from seed matches in 3' UTRs; a lower score predicts stronger repression

Cumulative weighted context++ score -0.4 or lower (13):
AC012215.1, CDKN2AIP, HNRNPD, IGSF1, IRAK1, KBTBD4, NOVA1, PSMA4, SLC10A3, TDRKH, TRAF6, ZBTB2, ZDHHC13

Score from -0.4 to -0.2 (65):
MIMS1, ZNF652, ERLEC1, TMEM120B, RARB, WWC2, NEMP1, AFAP1L2, SORT1, KLF7, SCN3B, NUDT17, STC1, STRBP, VASN, C17orf78, ACER3, NRAS, CARD10, GATD3, SLC19A3, APPL1, GABPA, CDC14A, CD80,
FBXO28, ZNRF2, BCORL1, DNPEP, VPS52, FBXW2, SMAD4, VTI1B, SBSPON, SEC23IP, NUMB, GDNF, HAPSTR1, USP3, ZNF148, BAG1, LCOR, ESYT2, EIF4G2, STRA13, FAM169A, SH3GL2, ZBTB26, RCAN1, OSTN,
PGK1, ZNF532, FMO2, CALHM5, LFNG, SIAH2, MARCHF6, ZSCAN29, ACKR2, DCAF12, ACYP2, GOSR1, NF2, PTPRA, CASK

Score weaker than -0.2, or not scored (205):
AAK1, ABL2, ADAM19, AMN, ARLN, ARMC8, ARMH3, ATG7, ATP5MF-PTCD1, BEND4, BMPR1A, BNC1, BRD4, BTG2, C17orf75, CAMSAP1, CCDC6, CCNJ, CD3D, CDON, CDS1, CELF1, CELF2, CELF3, CLCN6,
CNTFR, COG8, CRB3, CRNKL1, DDHD1, DDX49, DENND2B, DGKG, DLGAP2, DNAJB14, DNAJC14, DNAL1, DUSP16, DYNLL2, EDNRB, EFCAB2-AS1, EHF, EIF5A2, ERBB4, ERI2, FLOT2, FRYL, FZD1, GALNT10, GATA6,
GGA2, GINM1, GLYATL3, GMPS, GNL1, GPBP1, GPR75, GRID1, GRK5, GRSF1, HEYL, HIC2, HIPK3, HSPA4L, IGF2R, IKZF3, IMPA2, IST1, JAZF1, KCMF1, KCND3, KCNK10, KCTD15, KDM2B, KIF24,
KIF26B, KMT2D, KPNA6, LAYN, LCP2, LIN28A, LRP2, LRRC15, LRRC8B, LSM11, LTB, MAN1C1, MAPT, MARK1, MED1, MFHAS1, MMP16, MOSMO, MTDH, MYBL1, MYLK3, MYO5A, MYO6, MYT1, NAIF1,
NFATC2, NPAS4, NRP2, NSD1, NUCKS1, PBX2, PDE7A, PDF, PDHB, PDZD8, PER1, PHOX2B, PIK3CB, PIP5K1B, PM20D2, PNKP, POLH, POLR3H, POU3F2, PPP1R11, PPP1R3B, PRCP, PRELID2, PRKAA2, PRX,
PTCD1, PTGFRN, QKI, RABGAP1, RCSD1, REL, RFTN2, RFX7, RIMS2, RIPOR2, RNASEL, RNF32, RNF4, ROBO1, RP11-343C2.12, RPA3, RPAP2, RPS15, RRAGD, RUFY1, RUNX1T1, SACK1F, SAMD8, SCN1A, SEMA3G,
SETD9, SGIP1, SLC2A14, SLC2A3, SLC39A1, SLC66A2, SLCO3A1, SLITRK3, SMARCA5, SMTNL2, SNX22, SOX5, SP8, SPI1, SPRY3, SRRD, SRRM4, SRSF12, STAU2, STK40, STRN, STXBP6, SYT1, SYT13, TAF9B,
TANC2, TASOR, TBC1D20, TCF21, TLCD2, TLCD5, TM9SF2, TMEM200C, TMEM216, TMEM33, TNIK, TTL, UBA6, UBE2W, UNC5D, USP44, USP47, VAT1, WASF2, WASF3, WDR12, XIAP, XKR4, ZBTB8B, ZC3H6,
ZFYVE1, ZNF367, ZNF37A, ZNF512B, ZNRF3

microRNA family: miR-146-5p (seed GAGAACU)
Members: hsa-miR-146a-5p UGAGAACUGAAUUCCAUGGGUU; hsa-miR-146b-5p UGAGAACUGAAUUCCAUAGGCU; hsa-miR-7153-5p UGAGAACUGACAAAUGUGGUAGG
